response to auxin (GO:0009733)
Arabidopsis thaliana, miEAA, GO Annotations indirect mature

microRNAs (2):
- ath-miR167b
- ath-miR167a-5p
